Organism: Homo sapiens
Source: GenCC gene-disease validity submissions

Genes (1):
- PTGIS (prostaglandin I2 synthase): limited (unknown, Labcorp Genetics (formerly Invitae)) PMID:9217767 PMID:12372404

Shown not to apply (3):
- AGTR1 (angiotensin II receptor type 1): no known disease relationship (unknown, Labcorp Genetics (formerly Invitae)) PMID:28973083 PMID:31858452
- RGS5 (regulator of G protein signaling 5): no known disease relationship (unknown, Labcorp Genetics (formerly Invitae)) PMID:17236131
- ECE1 (endothelin converting enzyme 1): no known disease relationship (unknown, Labcorp Genetics (formerly Invitae)) PMID:12566389

Disease: essential hypertension, genetic
Identifier: MONDO:0007781
